calcium-independent cell-cell adhesion
Drosophila melanogaster, Gene Ontology annotations

The attachment of one cell to another cell via adhesion molecules that do not require the presence of calcium for the interaction.

Identifier: GO:0016338
Parent terms: is a cell-cell adhesion
Aspect: biological process
Evidence codes: IDA direct assay

Genes annotated directly (1):
- Fas1 (Fasciclin 1): involved in, IDA PMID:2335571
